negative chemotaxis
Rattus norvegicus, Gene Ontology annotations

The directed movement of a motile cell or organism towards a lower concentration of a chemical.

Identifier: GO:0050919
Synonyms: chemoaversion; chemorepulsion
Parent terms: is a chemotaxis
Child terms with annotated genes: chemorepulsion involved in postnatal olfactory bulb interneuron migration (2); chemorepulsion involved in interneuron migration from the subpallium to the cortex (2); chemorepulsion of axon (5)
Aspect: biological process
Evidence codes: IBA biological aspect of ancestor; IEA electronic annotation; ISO sequence orthology; ISS sequence or structural similarity

Genes annotated directly (15):
- Apoa1 (apolipoprotein A1): involved in, ISO
- Epha7 (Eph receptor A7): involved in, ISS
- Itgav (integrin subunit alpha V): involved in, IEA; ISO
- Itgb3 (integrin subunit beta 3): involved in, IEA; ISO
- Nrp2 (neuropilin 2): acts upstream of or within, ISO
- Pdgfa (platelet derived growth factor subunit A): involved in, ISS; ISO
- Plxna3 (plexin A3): acts upstream of or within, ISO | involved in, IEA
- Rhoa (ras homolog family member A): involved in, ISO
- Ryk (receptor-like tyrosine kinase): acts upstream of or within, ISO
- Sema3a (semaphorin 3A): acts upstream of or within, ISO | involved in, IBA
- Sema3f (semaphorin 3F): acts upstream of or within, ISO | involved in, IBA
- Slit1 (slit guidance ligand 1): acts upstream of or within, ISO | involved in, IBA; IEA; ISO
- Slit2 (slit guidance ligand 2): acts upstream of or within, ISO | involved in, ISO
- Slit3 (slit guidance ligand 3): involved in, IBA; ISO
- Wnt5a (Wnt family member 5A): acts upstream of or within, ISO

Genes annotated directly: involved in, IBA (15):
Sema4b Sema4g Sema3g Sema4d Rtn4r Rtn4rl1 Sema3e Sema3b Sema4f Lgr4 Sema3d Sema4a Sema3c Lgr6 Sema7a

Genes annotated directly: involved in, IEA (10):
- Plxna4 (plexin A4)
- Dpp4 (dipeptidylpeptidase 4)
- Flrt2 (fibronectin leucine rich transmembrane protein 2)
- Sema6b (semaphorin 6B)
- Sema5b (semaphorin 5B)
- Sema5a (semaphorin 5A)
- Efna5 (ephrin A5)
- Sema6c (semaphorin 6C)
- Sema6d (semaphorin 6D)
- Flrt3 (fibronectin leucine rich transmembrane protein 3)

Further genes annotated to more specific terms (5):
Nrg1 Nrg3 Ntn1 Robo1 Unc5c
